# sodium channel regulator activity

Organism: Danio rerio
Source: Gene Ontology annotations
Aspect: molecular function
Evidence codes: IBA biological aspect of ancestor; IEA electronic annotation; ISS sequence or structural similarity

Binds to and modulates the activity of a sodium channel.

Genes annotated directly (2):
- scn3b (sodium channel, voltage-gated, type III, beta): enables, IEA
- tmem168a (transmembrane protein 168a): enables, ISS

Genes annotated directly: enables, IBA (9):
- fgf11b (fibroblast growth factor 11b)
- fxyd2 (FXYD domain containing ion transport regulator 2)
- fxyd3 (FXYD domain containing ion transport regulator 3)
- fxyd7 (FXYD domain containing ion transport regulator 7)
- fxyd11 (FXYD domain containing ion transport regulator 11)
- fgf12a (fibroblast growth factor 12a)
- fgf12b (fibroblast growth factor 12b)
- rangrf (RAN guanine nucleotide release factor)
- fgf13b (fibroblast growth factor 13b)

Further genes annotated to more specific terms (1):
- nedd4l (NEDD4 like E3 ubiquitin protein ligase)

Identifier: GO:0017080
Parent terms: is a ion channel regulator activity
Child terms with annotated genes: sodium channel inhibitor activity (1)
